chondroitin 2-sulfotransferase activity
Drosophila melanogaster, Gene Ontology annotations

Catalysis of the reaction: 3'-phosphoadenosine 5'-phosphosulfate + chondroitin = adenosine 3',5'-bisphosphate + chondroitin 2'-O-sulfate. Results in sulfation of glucuronic acid and iduronic acid residues.

Identifier: GO:0034482
Synonyms: chondroitin 2-O-sulfotransferase activity; chondroitin 2-O-sulphotransferase activity
Parent terms: is a chondroitin sulfotransferase activity
Aspect: molecular function
Evidence codes: TAS traceable author statement

Shown not to apply (1):
- Hs2st (Heparan sulfate 2-O-sulfotransferase): enables, TAS PMID:17227754
